Organism: Drosophila melanogaster
Source: Alliance of Genome Resources disease annotations
Evidence codes: IEA electronic annotation

Associated genes (1):
- Wnt2 (Wnt oncogene analog 2): marker via orthology, IEA based on WNT7B (Hsa)

Disease: breast fibroadenoma
A breast benign neoplasm comprised of fibrous and glandoular tissues located in breast.
Identifier: DOID:1618
Synonyms: cellular fibroadenoma; complex fibroadenoma of breast; fibroadenoma of breast; juvenile fibroadenoma; juvenile fibroadenoma of breast
Parent terms: is a breast benign neoplasm; is a Fibroadenoma
